# monocarboxylic acid transmembrane transporter activity

Organism: Drosophila melanogaster
Source: Gene Ontology annotations
Aspect: molecular function
Evidence codes: IBA biological aspect of ancestor; IDA direct assay; IMP mutant phenotype

Enables the transfer of monocarboxylic acids from one side of a membrane to the other. A monocarboxylic acid is an organic acid with one COOH group.

Genes annotated directly (2):
- chk (chaski): enables, IDA PMID:29352169; IMP (occurs in glial cell; part of export across plasma membrane) PMID:35177854; IBA
- Sln (Silnoon): enables, IDA PMID:18838551; IMP (occurs in UBERON:0000540; part of neuron cellular homeostasis; part of import across plasma membrane) PMID:35177854; IBA

Genes annotated directly: enables, IBA (12):
- CG13907 (uncharacterized protein)
- CG14195 (uncharacterized protein)
- CG14196 (uncharacterized protein)
- CG8028 (uncharacterized protein)
- CG8034 (uncharacterized protein)
- CG8051 (uncharacterized protein)
- CG8389 (uncharacterized protein)
- CG8468 (uncharacterized protein)
- hrm (hermes)
- Mct1 (Monocarboxylate transporter 1)
- out (outsiders)
- Targ (Tarag)

Further genes annotated to more specific terms (13):
- Abcd1 (ATP binding cassette subfamily D member 1)
- Abcd3 (ATP binding cassette subfamily D member 3)
- CG32832 (uncharacterized protein)
- CG9396 (uncharacterized protein)
- CG9399 (uncharacterized protein)
- Fatp1 (Fatty acid transport protein 1)
- Fatp2 (Fatty acid transport protein 2)
- Fatp3 (Fatty acid transport protein 3)
- Indy (I'm not dead yet)
- Indy-2 (I'm not dead yet 2)
- MFS9 (Major Facilitator Superfamily Transporter 9)
- Mpc1 (Mitochondrial pyruvate carrier)
- Prestin (prestin)

Identifier: GO:0008028
Parent terms: is a carboxylic acid transmembrane transporter activity
Child terms with annotated genes: acetate transmembrane transporter activity (1); lactate transmembrane transporter activity (1); uronic acid transmembrane transporter activity (1); fatty acid transmembrane transporter activity (6); formate transmembrane transporter activity (1); pyruvate transmembrane transporter activity (7)
